# generation of neurons

Organism: Canis lupus familiaris
Source: Gene Ontology annotations
Aspect: biological process
Further genes annotated only to more specific terms: 591
Evidence codes: IBA biological aspect of ancestor; IEA electronic annotation

The process in which nerve cells are generated. This includes the production of neuroblasts and their differentiation into neurons.

Genes annotated directly (2):
- PALS1 (protein associated with LIN7 1, MAGUK p55 family member): involved in, IBA; IEA
- LRP4 (LDL receptor related protein 4): involved in, IBA

Genes annotated directly: involved in, IEA (5):
- SIX4 (SIX homeobox 4)
- GSX2 (GS homeobox 2)
- PTF1A (pancreas associated transcription factor 1a)
- FGFR1 (fibroblast growth factor receptor 1)
- FAT4 (FAT atypical cadherin 4)

Identifier: GO:0048699
Synonyms: neuron generation
Parent terms: is a neurogenesis
Child terms with annotated genes: neuron migration (37); neuroblast proliferation (9); neuroblast differentiation (2); forebrain generation of neurons (23); neuron differentiation (564)
